Organism: Mus musculus
Source: MSigDB 2026.2.Mm, Mammalian Phenotype Ontology

Members (13):
Dnmt1 Trim71 Ecrg4 Fut9 Mir582 Supt16 Vcp Eid1 Ptprt Thoc2 Igf2bp1 Septin14 Col1a1

Gene set: MP_ABNORMAL_NEURONAL_STEM_CELL_SELF_RENEWAL
any anomaly in the process by which stem cells divide and proliferate to make more stem cells, perpetuating the stem cell pool; self-renewal is division with maintenance of the undifferentiated state
Exact source: MP:0012205
